Organism: Homo sapiens
Source: DISEASES (Jensen lab), knowledge channel; confidence from 1 to 5

Genes annotated directly (1):
- MTHFR (methylenetetrahydrofolate reductase): confidence 5, MedlinePlus

Term: anencephaly
A congenital nervous system abnormality characterized by failure of the anterior neuropore to close resulting in partial or complete absence of the cranial vault accompanied by absence of overlying tissues, including the brain and cerebral hemispheres, skull and scalp.
Identifier: DOID:0060668
Synonyms: anencephalia; anencephalias; anencephalus; ANPH; aprosencephalies; Aprosencephaly
Parent terms: is a neural tube defect; is a congenital nervous system abnormality; is a Abnormalities, Severe Teratoid
